# mitochondrial fragmentation involved in apoptotic process

Organism: Homo sapiens
Source: Harmonizome dataset GO Biological Process Annotations 2023
Set type: biological process
Association: gene-biological process associations from curated gene annotations
Measurement: association by literature curation

The change in the morphology of the mitochondria in an apoptotic cell from a highly branched network to a fragmented vesicular form. (Gene Ontology, GO_0043653)

Genes (9):
- MFF (mitochondrial fission factor)
- BAX (BCL2 associated X, apoptosis regulator)
- BNIP3 (BCL2 interacting protein 3)
- ERBB4 (erb-b2 receptor tyrosine kinase 4)
- CCAR2 (cell cycle and apoptosis regulator 2)
- FIS1 (fission, mitochondrial 1)
- VPS35 (VPS35 retromer complex component)
- ATG3 (autophagy related 3)
- DNM1L (dynamin 1L)

Link: http://amigo.geneontology.org/amigo/term/GO_0043653
